# GO0006283 transcription coupled nucleotide excision repair

Organism: Mus musculus
Source: miEAA, miRWalk GO mature

microRNAs (7):
- mmu-miR-19b-3p
- mmu-let-7b-5p
- mmu-miR-26a-5p
- mmu-miR-324-3p
- mmu-miR-223-3p
- mmu-miR-425-5p
- mmu-miR-9-5p
